Transcription factor: E2f3 (E2F transcription factor 3) (part 1 of 2)
Species: Mus musculus
Database: TFLink, small- and large-scale evidence

Targets (6309):
1110004F10Rik, 1500011B03Rik, 1700020L13Rik, 1700056E22Rik, 1810010H24Rik, 2010109A12Rik, 2310022A10Rik, 2310057M21Rik, 2410002F23Rik, 2810408A11Rik, 3110070M22Rik, 3300002I08Rik, 4930404H24Rik, 4930408O17Rik, 4930503L19Rik, 4930519G04Rik, 4930519P11Rik, 4930524J08Rik, 4930564D02Rik, 4933406P04Rik, 4933408J17Rik, 4933427D14Rik, 4933430I17Rik, 5730522E02Rik, 6430548M08Rik,
6820408C15Rik, 9430015G10Rik, 9530068E07Rik, A730061H03Rik, A730071L15Rik, A830005F24Rik, A930002H24Rik, A930004D18Rik, A930033H14Rik, Aaas, Aacs, Aagab, Aak1, Aamdc, Aamp, Aarsd1, Aatf, Abca15, Abca2, Abcb1a, Abcb6, Abcb9, Abcc10, Abcd1, Abcd3,
Abce1, Abcf2, Abcg1, Abcg2, Abhd10, Abhd13, Abhd14a, Abhd14b, Abhd17a, Abhd17b, Abhd17c, Abhd2, Abhd5, Abhd8, Abi2, Abi3, Abl1, Ablim2, Abr, Abracl, Abraxas1, Abtb1, Abtb2, Acaa1a, Acaa2,
Acaca, Acad12, Acadsb, Acap3, Acat1, Acat2, Acbd4, Accs, Acer2, Acer3, Acin1, Aco1, Aco2, Acot11, Acot13, Acot7, Acot8, Acp2, Acsl1, Acsl3, Acss1, Actb, Actg1, Actl6a, Actl6b,
Actn1, Actn3, Actn4, Actr2, Actrt2, Actrt3, Acvr1, Acvr1b, Acvr2a, Acvr2b, Ada, Adam10, Adam15, Adam17, Adam9, Adamts10, Adamts14, Adamts2, Adamts20, Adamtsl3, Adap1, Adarb1, Adat3, Adcy2, Adcy3,
Adcy9, Add1, Add3, Adgra1, Adgra2, Adgra3, Adgrb3, Adgrl1, Adgrl3, Adh5, Adipor1, Adipor2, Adnp, Adnp2, Ado, Adora2b, Adpgk, Adprh, Adprs, Adra1b, Adrb2, Adrm1, Adss2, Adtrp, Aebp2,
Afdn, Aff1, Aff4, Afg3l2, Afmid, Agap1, Agap3, Agbl3, Agbl5, Agfg1, Agfg2, Agl, Ago1, Ago2, Ago3, Ago4, Agpat1, Agpat2, Agpat3, Agpat5, Agps, Agrn, Agrp, Agtpbp1, Ahctf1,
Ahcy, Ahcyl1, Ahdc1, Ahi1, Ahnak, Ahsa1, Aida, Aif1l, Aig1, Aimp1, Aimp2, Aip, Airim, Ak2, Ak4, Ak6, Ak8, Akain1, Akap1, Akap10, Akap11, Akap7, Akap8, Akap9, Akip1,
Akr7a5, Akt3, Alad, Alcam, Aldh16a1, Aldh1a2, Aldh1a3, Aldh6a1, Aldh7a1, Aldoart2, Alg10, Alg11, Alg12, Alg13, Alg14, Alg5, Alg6, Alg8, Alk, Alkbh2, Alkbh4, Alkbh5, Alms1, Alox8, Als2,
Als2cl, Alyref, Amdhd1, Amdhd2, Amer1, Amer2, Amer3, Amfr, Amigo1, Ammecr1, Amot, Amotl2, Ampd2, Anapc1, Anapc10, Anapc11, Anapc13, Anapc15, Anapc16, Anapc2, Anapc4, Anapc5, Angel2, Ank, Ank2,
Ankef1, Ankfy1, Ankhd1, Ankle1, Ankle2, Ankrd10, Ankrd12, Ankrd17, Ankrd24, Ankrd26, Ankrd28, Ankrd29, Ankrd37, Ankrd42, Ankrd44, Ankrd46, Ankrd48, Ankrd50, Ankrd52, Ankrd54, Ankrd6, Anks3, Anks6, Anln, Ano1,
Ano2, Ano6, Ano8, Ano9, Anp32b, Anp32e, Antkmt, Antxr2, Anxa2, Ap1ar, Ap1b1, Ap1s1, Ap1s2, Ap2a2, Ap2b1, Ap2m1, Ap3b1, Ap3s1, Ap4e1, Ap4m1, Ap5b1, Ap5m1, Ap5z1, Apaf1, Apba1,
Apbb1, Apbb2, Apbb3, Apc, Apeh, Apex1, Apex2, Aph1b, Api5, Aplf, Apmap, Apoo, Apool, App, Appbp2, Appl1, Appl2, Aptx, Aqp3, Arap1, Arap2, Arb2a, Arc, Arf1, Arf4,
Arf5, Arf6, Arfgap3, Arfgef1, Arfgef2, Arfrp1, Arglu1, Arhgap1, Arhgap10, Arhgap11a, Arhgap12, Arhgap19, Arhgap20, Arhgap21, Arhgap22, Arhgap26, Arhgap29, Arhgap31, Arhgap33, Arhgap35, Arhgap39, Arhgap4, Arhgap42, Arhgdia, Arhgef1,
Arhgef10, Arhgef10l, Arhgef11, Arhgef16, Arhgef17, Arhgef19, Arhgef2, Arhgef39, Arhgef40, Arhgef5, Arhgef7, Arid1a, Arid1b, Arid2, Arid3a, Arid3b, Ark2c, Ark2n, Arl1, Arl14ep, Arl15, Arl2, Arl2bp, Arl4c, Arl5b,
Arl6, Arl6ip1, Arl6ip6, Arl8a, Arl8b, Armc1, Armc2, Armc6, Armc7, Armc8, Armc9, Armcx4, Armh4, Arnt2, Arpc1a, Arpc1b, Arpc2, Arpc5, Arpc5l, Arpp19, Arrb1, Arrb2, Arrdc3, Arsg, Arv1,
Asap1, Asap2, Asb1, Asb15, Asb3, Ascc1, Ascc3, Ascl4, Asf1a, Asf1b, Ash2l, Asl, Asnsd1, Aspg, Asph, Aspm, Aspscr1, Asxl1, Asxl2, Asxl3, Atad2, Atad2b, Atad5, Ate1, Atf1,
Atf2, Atf3, Atf4, Atf5, Atf6, Atf6b, Atf7, Atf7ip, Atg101, Atg12, Atg13, Atg14, Atg16l1, Atg2a, Atg2b, Atg3, Atg4b, Atg4c, Atg9b, Atic, Atl1, Atl2, Atl3, Atm, Atn1,
Atosa, Atosb, Atp10a, Atp11a, Atp11b, Atp11c, Atp13a3, Atp1a1, Atp1b3, Atp23, Atp2a2, Atp2b1, Atp2c1, Atp5f1b, Atp5f1c, Atp5mc1, Atp5mc2, Atp5mc3, Atp5mf, Atp5pb, Atp5pd, Atp5pf, Atp5po, Atp6v0e, Atp6v1a,
Atp6v1b2, Atp6v1c1, Atp6v1d, Atp6v1g2, Atp7a, Atp7b, Atp8a1, Atp9a, Atpaf1, Atpaf2, Atpsckmt, Atr, Atrip, Atrn, Atrnl1, Atxn1l, Atxn2l, Atxn3, Atxn7l1, Atxn7l2, Atxn7l3, Aunip, Aurkb, Auts2, Aven,
Avpi1, Axin2, Azin1, B3galnt1, B3galnt2, B3galt6, B3gat3, B4galt1, B4galt2, B4galt5, B930094E09Rik, B9d1, Babam2, Bacc1, Bach1, Bach2, Bag1, Bag2, Bag3, Bag4, Bag5, Bag6, Bahcc1, Baiap2, Baiap2l1,
Bambi, Banf1, Banp, Bap1, Bard1, Barhl1, Basp1, Batf2, Batf3, Baz1b, Baz2b, Bbc3, Bbip1, Bbof1, Bbs9, Bbx, BC049762, Bcap29, Bcap31, Bcar3, Bcas3, Bckdha, Bckdhb, Bckdk, Bcl10,
Bcl2, Bcl2l1, Bcl2l11, Bcl7b, Bcl7c, Bcl9, Bcl9l, Bclaf1, Bclaf3, Bcr, Bcs1l, Bdp1, Bend3, Bend4, Bend6, Bend7, Bhlha15, Bhlhe41, Bicc1, Bicd2, Bicdl1, Bik, Bin1, Birc2, Birc5,
Birc6, Blm, Bloc1s1, Blvra, Blvrb, Bmf, Bmi1, Bmp1, Bmp2k, Bmpr1a, Bmpr1b, Bnc2, Bnip2, Bnip3, Bnip3l, Bnip5, Bod1, Bod1l, Bok, Bola1, Bola3, Boll, Bop1, Bora, Borcs5,
Bptf, Braf, Brat1, Brca1, Brca2, Brd1, Brd2, Brd3, Brd4, Brd7, Brd8, Brd9, Bri3, Bri3bp, Brip1, Brk1, Brme1, Brms1l, Brox, Brpf1, Brpf3, Bscl2, Bsg, Btaf1, Btbd1,
Btbd10, Btbd19, Btbd2, Btbd7, Btbd8, Btf3l4, Btg2, Btg3, Bub1, Bub1b, Bud23, Bud31, C1d, C1galt1, C1qbp, C1ql1, C2cd2, C2cd2l, C2cd3, C2cd4c, C2cd5, C730034F03Rik, C8b, Ca13, Ca2,
Ca7, Cab39, Cab39l, Cabcoco1, Cabin1, Cables2, Cacfd1, Cachd1, Cacna1a, Cacna1b, Cacna1c, Cacna1h, Cacna2d3, Cacnb4, Cacng7, Cactin, Cacybp, Cad, Cadm2, Calm1, Calm2, Calm3, Calml3, Calr, Calr3,
Calu, Camk1d, Camk2n1, Camk2n2, Camkk2, Camsap1, Camsap2, Camta1, Cand1, Cant1, Canx, Cap1, Capn15, Capn2, Capn7, Capns1, Caprin1, Caprin2, Capza1, Capza2, Card14, Card19, Carhsp1, Carm1, Carmil1,
Carnmt1, Cars1, Casc3, Cask, Casp2, Casp3, Casp7, Casp8, Casp8ap2, Casp9, Cast, Castor2, Catsper2, Cav2, Cavin3, Cbfa2t2, Cbfb, Cbl, Cblb, Cbln1, Cbln3, Cbx2, Cbx4, Cbx5, Cbx6,
Cc2d1a, Cc2d1b, Ccdc102a, Ccdc107, Ccdc112, Ccdc116, Ccdc120, Ccdc122, Ccdc124, Ccdc126, Ccdc127, Ccdc134, Ccdc15, Ccdc163, Ccdc167, Ccdc171, Ccdc18, Ccdc186, Ccdc34, Ccdc38, Ccdc43, Ccdc47, Ccdc57, Ccdc59, Ccdc6,
Ccdc62, Ccdc74a, Ccdc78, Ccdc7a, Ccdc82, Ccdc83, Ccdc85c, Ccdc88a, Ccdc88c, Ccdc89, Ccdc9, Ccdc91, Ccdc92, Cchcr1, Ccl25, Ccm2, Ccna2, Ccnb2, Ccnc, Ccnd3, Ccndbp1, Ccne1, Ccne2, Ccnf, Ccng2,
Ccnh, Ccni, Ccnj, Ccnjl, Ccnk, Ccnl1, Ccno, Ccnq, Ccnt2, Ccny, Ccp110, Ccsap, Cct2, Cct4, Cct5, Cct7, Cct8, Cd109, Cd164, Cd209e, Cd248, Cd2ap, Cd2bp2, Cd46, Cd47,
Cda, Cdan1, Cdc123, Cdc14b, Cdc20b, Cdc25a, Cdc25b, Cdc25c, Cdc34, Cdc37, Cdc42, Cdc42bpa, Cdc42bpb, Cdc42ep1, Cdc42ep3, Cdc42ep4, Cdc42se1, Cdc42se2, Cdc45, Cdc50a, Cdc5l, Cdc6, Cdc7, Cdc73, Cdca2,
Cdca3, Cdca4, Cdca5, Cdca7, Cdca7l, Cdca8, Cdh1, Cdh2, Cdh23, Cdh24, Cdip1, Cdipt, Cdiptos, Cdk1, Cdk13, Cdk14, Cdk16, Cdk19, Cdk2, Cdk2ap1, Cdk4, Cdk5r1, Cdk5rap2, Cdk5rap3, Cdk6,
Cdk8, Cdk9, Cdkal1, Cdkl3, Cdkl5, Cdkn1a, Cdkn1b, Cdkn1c, Cdkn2a, Cdkn2aip, Cdkn2d, Cdkn3, Cdnf, Cdon, Cds1, Cds2, Cdt1, Cdv3, Cdyl, Cdyl2, Cebpa, Cebpb, Cebpd, Cebpg, Celf1,
Celf6, Celsr2, Cenpb, Cenpc1, Cenpe, Cenpf, Cenph, Cenpi, Cenpk, Cenpl, Cenpn, Cenpo, Cenpp, Cenpq, Cenps, Cenpu, Cenpv, Cenpw, Cenpx, Cep112, Cep120, Cep128, Cep131, Cep135, Cep152,
Cep162, Cep170, Cep192, Cep250, Cep290, Cep295, Cep350, Cep41, Cep55, Cep57, Cep57l1, Cep63, Cep70, Cep72, Cep76, Cep78, Cep83, Cep85, Cep95, Cep97, Cercam, Cers2, Cers5, Cers6, Cfap100,
Cfap184, Cfap20, Cfap20dc, Cfap36, Cfap410, Cfap45, Cfap74, Cfap97, Cfhr1, Cfl1, Cgas, Chac1, Chaf1a, Chaf1b, Chchd1, Chchd4, Chchd7, Chd1, Chd1l, Chd2, Chd3, Chd4, Chd8, Chek1, Chek2,
Cherp, Chic2, Chil3, Chil5, Chka, Chkb, Chmp5, Chmp7, Chn1, Chn2, Chp1, Chpf, Chrm3, Chrna7, Chst11, Chst14, Chst2, Chst8, Chsy1, Chsy3, Chtf18, Chtf8, Chtop, Churc1, Ciao2b,
Ciapin1, Ciart, Cib1, Cibar1, Cic, Cilk1, Cinp, Cip2a, Cipc, Cirbp, Cisd1, Cisd2, Cisd3, Cit, Cited1, Cited2, Ciz1, Ckap2, Ckap4, Ckap5, Ckmt1, Cks1b, Clasp1, Clasrp, Clca4b,
Clcc1, Clcn2, Clcn3, Clcn5, Cldn15, Cldn3, Cldn7, Clec2d, Clgn, Clic4, Clint1, Clip1, Clip2, Clk2, Clk4, Clmn, Cln6, Clptm1, Clptm1l, Clpx, Clspn, Cltb, Cltc, Cluh, Clybl,
Cmc1, Cmc2, Cmip, Cmpk1, Cmss1, Cmtm1, Cmtm4, Cmtm6, Cmtr1, Cnbp, Cnih1, Cnih3, Cnih4, Cnksr2, Cnksr3, Cnn2, Cnn3, Cnnm3, Cnnm4, Cnot1, Cnot10, Cnot11, Cnot12, Cnot2, Cnot4,
Cnot6, Cnot6l, Cnot7, Cnot8, Cnot9, Cnp, Cnppd1, Cnpy3, Cnpy4, Cnst, Cntln, Cntrl, Cntrob, Coa8, Cobll1, Cog1, Cog2, Cog4, Col27a1, Col4a1, Col4a2, Col4a5, Col9a3, Colec12, Commd10,
Commd3, Commd9, Cop1, Copg1, Copg2, Coprs, Cops3, Cops4, Cops6, Cops7a, Cops7b, Cops8, Copz1, Coq2, Coq4, Coq5, Coq9, Coro1b, Coro1c, Coro2a, Coro2b, Coro6, Cotl1, Cox15, Cox18,
Cox20, Cox4i1, Cox5a, Cox5b, Cox5b-ps, Cox7a2, Cox7c, Cox8a, Coxfa4, Cpap, Cpd, Cpe, Cpeb2, Cpeb3, Cplane1, Cpne1, Cpne2, Cpne8, Cpne9, Cpsf1, Cpsf4, Cpsf6, Cpsf7, Cpt1a, Cptp,
Cpz, Cracd, Cramp1, Creb3l2, Crebl2, Crebzf, Creld1, Creld2, Crem, Crhr2, Crim1, Cript, Crk, Crkl, Crlf2, Crlf3, Crls1, Crmp1, Crnkl1, Crocc, Crot, Crtap, Crtc1, Crtc2, Cry1,
Cry2, Crybg1, Crybg2, Cryzl1, Cryzl2, Cse1l, Csgalnact1, Csgalnact2, Csnk1a1, Csnk1d, Csnk1e, Csnk1g2, Csnk1g3, Csnk2a1, Csnk2b, Cspg5, Cspp1, Csrp1, Csrp2, Cstf2, Cstf2t, Cstf3, Ctbp1, Ctbp2, Ctc1,
Ctcf, Ctdnep1, Ctdp1, Ctdsp1, Ctdspl, Ctdspl2, Ctf1, Ctnna1, Ctnna3, Ctnnb1, Ctnnbip1, Ctnnbl1, Ctps1, Ctsl, Cttn, Ctu2, Ctxn1, Ctxnd1, Cuedc1, Cul1, Cul2, Cul3, Cul4a, Cuta, Cutal,
Cutc, Cux1, Cux2, Cwc22, Cwf19l1, Cwh43, Cxadr, Cxcl10, Cxcl14, Cxxc4, Cxxc5, Cyb5d2, Cycs, Cyfip2, Cyld, Cyp1b1, Cyp2b10, Cyp2b23, Cyp39a1, Cyp46a1, Cyria, Cyrib, Cysltr1, Cyth1, Cyth2,
D16Ertd472e, D3Ertd751e, D430041D05Rik, D5Ertd579e, D630045J12Rik, D930048N14Rik, Dab2ip, Dach2, Dact1, Dag1, Daglb, Dap, Dapk1, Dapk2, Dars2, Daxx, Dazap1, Dazap2, Dbf4, Dbi, Dbil5, Dbndd2, Dbp, Dbr1, Dcaf1,
Dcaf10, Dcaf11, Dcaf12, Dcaf13, Dcaf15, Dcaf5, Dcaf8, Dcakd, Dcbld1, Dcbld2, Dclk2, Dclre1a, Dcp1b, Dcp2, Dcph1, Dctd, Dctn1, Dctn5, Dctn6, Dctpp1, Dcun1d1, Dda1, Ddb1, Ddb2, Ddhd2,
Ddi2, Ddias, Ddost, Ddrgk1, Ddt, Ddx17, Ddx19a, Ddx20, Ddx23, Ddx27, Ddx31, Ddx39a, Ddx39b, Ddx41, Ddx42, Ddx43, Ddx46, Ddx50, Ddx51, Ddx6, Deaf1, Decr1, Dedd, Defb15, Degs1,
Dek, Dennd1a, Dennd1b, Dennd2a, Dennd2c, Dennd3, Dennd4b, Dennd5a, Dennd6a, Depdc1a, Depdc1b, Depdc5, Depdc7, Derl1, Derl2, Derpc, Des, Desi1, Det1, Dgcr8, Dgkg, Dgkh, Dgkz, Dguok, Dhcr24,
Dhcr7, Dhdds, Dhodh, Dhps, Dhrs13, Dhx15, Dhx29, Dhx30, Dhx32, Dhx34, Dhx35, Dhx36, Dhx40, Dhx57, Dhx58, Dhx8, Dhx9, Diaph1, Diaph3, Dicer1, Dido1, Dip2a, Dip2b, Dip2c, Dipk1b,
Dipk2a, Dis3, Dis3l, Dixdc1, Dkc1, Dkk4, Dlc1, Dlg5, Dlgap1, Dlgap3, Dlgap4, Dlgap5, Dlk1, Dll1, Dlst, Dlx1, Dmac2, Dmrtb1, Dmtf1, Dmxl1, Dmxl2, Dna2, Dnaaf1, Dnaaf19, Dnah6,
Dnai4, Dnai7, Dnaja1, Dnaja2, Dnajb1, Dnajb11, Dnajb14, Dnajb4, Dnajb9, Dnajc1, Dnajc10, Dnajc11, Dnajc13, Dnajc14, Dnajc19, Dnajc2, Dnajc21, Dnajc30, Dnajc6, Dnajc7, Dnajc8, Dnajc9, Dnal4, Dnase1l1, Dnm2,
Dnmt1, Dnmt3a, Dnpep, Dnph1, Doc2b, Dock1, Dock10, Dock11, Dock3, Dock4, Dock5, Dock6, Dock7, Dock8, Dock9, Dok2, Dok4, Dolk, Donson, Dop1a, Dop1b, Dot1l, Dpagt1, Dpf1, Dph5,
Dpm1, Dpm2, Dpm3, Dpp8, Dpy19l1, Dpy19l3, Dpy19l4, Dpy30, Dpysl2, Dpysl3, Dr1, Dram1, Drap1, Drd1, Drd2, Drg1, Drosha, Dscc1, Dsg2, Dst, Dstn, Dtd1, Dtd2, Dtl, Dtnb,
Dtnbp1, Dtwd1, Dtymk, Dus2, Dusp1, Dusp10, Dusp13, Dusp14, Dusp16, Dusp22, Dusp3, Dusp6, Dusp7, Dut, Dux, Dvl1, Dvl3, Dxo, Dync1h1, Dync1i2, Dync1li2, Dync2i1, Dynll2, Dynlt4, Dyrk1a,
Dyrk1b, Dyrk2, Dyrk3, Dzip1l, Dzip3, E030030I06Rik, E2f1, E2f2, E2f3, E2f5, E2f6, E2f7, E2f8, E4f1, Eaf1, Eaf2, Ebag9, Ebpl, Ecd, Echdc1, Echs1, Eci2, Ecpas, Ect2, Eda,
Edem1, Edem3, Edf1, Edrf1, Eed, Eef1a1, Eef1akmt3, Eef1d, Eef1g, Eef2kmt, Eefsec, Eeig1, Eeig2, Eepd1, Efcab11, Efcab12, Efcab14, Efcab6, Efcab7, Efemp2, Efhd2, Efna3, Efnb2, Efr3b, Eftud2,
Egln1, Egln2, Egr1, Ehbp1, Ehbp1l1, Ehd1, Ehd2, Ehd4, Ehmt1, Ehmt2, Eid1, Eid2, Eif1, Eif1a, Eif1ad, Eif1b, Eif2a, Eif2ak2, Eif2ak3, Eif2b1, Eif2b2, Eif2b4, Eif2s1, Eif2s3x, Eif3a,
Eif3b, Eif3d, Eif3e, Eif3g, Eif3k, Eif4a1, Eif4a2, Eif4a3, Eif4b, Eif4e2, Eif4ebp2, Eif4enif1, Eif4g1, Eif4g2, Eif4h, Eif5, Eif5a2, Eif5b, Elac1, Elac2, Elapor2, Elavl1, Elavl2, Elavl4, Elf1,
Elf2, Elf3, Elf4, Elk4, Ell, Ell3, Elmo2, Elmod2, Eloa, Elob, Eloc, Elof1, Elovl1, Elovl2, Elovl4, Elovl5, Elovl7, Elp5, Emc3, Emc7, Emc8, Emc9, Eme1, Emg1, Eml1,
Eml3, Eml4, Emp2, Emsy, Enc1, Endov, Enkd1, Enoph1, Enpp4, Entpd1, Entpd5, Entpd7, Entr1, Eny2, Ep400, Epb41, Epb41l2, Epb41l3, Epc1, Epcam, Epg5, Epha2, Epha3, Epha7, Ephb3,
Ephb4, Ephb6, Epm2aip1, Epn2, Epn3, Epo, Eprs1, Eps15, Eps15l1, Eps8, Eps8l1, Erbb2, Erbin, Erc1, Erc2, Ercc5, Ercc6l, Ercc8, Erfe, Erg28, Ergic1, Erh, Eri1, Eri2, Erich2,
Erlec1, Erlin1, Erlin2, Erln, Ermp1, Ero1a, Erp29, Erp44, Esco1, Esco2, Esf1, Espl1, Esrp1, Esrp2, Esyt1, Esyt2, Etaa1, Etf1, Etfa, Etfrf1, Ets1, Ets2, Etv4, Etv5, Etv6,
Evc, Evi5, Evi5l, Evl, Ewsr1, Exd1, Exd2, Exo1, Exoc2, Exoc3, Exoc4, Exoc5, Exoc6, Exoc6b, Exog, Exosc1, Exosc2, Exosc5, Exosc7, Exosc8, Ext1, Extl3, Eya4, Ezh1, Ezh2,
Ezr, F2r, Fa2h, Faap100, Faap20, Fabp5, Fadd, Fads1, Fads2, Fads3, Faf1, Fah, Fam110a, Fam110b, Fam110c, Fam111a, Fam114a1, Fam117b, Fam120a, Fam124a, Fam131b, Fam133b, Fam135a, Fam13b, Fam149b,
Fam161a, Fam162a, Fam163b, Fam168b, Fam171a1, Fam171a2, Fam171b, Fam184a, Fam186a, Fam193a, Fam193b, Fam20b, Fam20c, Fam219b, Fam220a, Fam221a, Fam221b, Fam222a, Fam227b, Fam229b, Fam234b, Fam241a, Fam3c, Fam53b, Fam76a,
Fam76b, Fam78b, Fam81a, Fam90a1b, Fam91a1, Fam98a, Fam98c, Fanca, Fancb, Fancc, Fancd2, Fancf, Fancg, Fanci, Fancl, Fancm, Fank1, Far1, Farp1, Farp2, Fars2, Farsb, Fasn, Fastk, Fastkd3,
Fate1, Fau, Fbf1, Fbl, Fblim1, Fbll1, Fbln1, Fbln2, Fbn2, Fbrsl1, Fbxl12, Fbxl14, Fbxl19, Fbxl2, Fbxl20, Fbxl3, Fbxl4, Fbxl5, Fbxl7, Fbxl8, Fbxl9, Fbxo10, Fbxo24, Fbxo25, Fbxo27,
Fbxo30, Fbxo31, Fbxo33, Fbxo36, Fbxo39, Fbxo42, Fbxo45, Fbxo46, Fbxo48, Fbxo5, Fbxo7, Fbxo9, Fbxw11, Fbxw2, Fcho1, Fchsd2, Fcsk, Fdft1, Fdps, Fdxacb1, Fem1b, Fem1c, Fen1, Fermt2, Ferry3,
Fgd4, Fgd6, Fgf13, Fgf2, Fgf9, Fgfr1, Fgfr2, Fgfrl1, Fh1, Fhdc1, Fhip1b, Fhip2a, Fhip2b, Fhl1, Fhl2, Fhl3, Fhl4, Fhod1, Ficd, Fign, Fignl1, Filip1l, Fip1l1, Fis1, Fiz1,
Fkbp15, Fkbp1a, Fkbp2, Fkbp3, Fkbp4, Fkbp5, Fkbp9, Fktn, Flii, Flna, Flnb, Flot2, Flrt2, Flvcr2, Flywch1, Fmc1, Fmn2, Fmnl2, Fmnl3, Fmo4, Fmr1, Fn1, Fnbp1, Fnbp1l, Fnbp4,
Fndc1, Fndc10, Fndc3a, Fndc3b, Fnip1, Fnip2, Fnta, Fntb, Focad, Fos, Fosl2, Foxa3, Foxd2, Foxe3, Foxf1, Foxj2, Foxj3, Foxk1, Foxk2, Foxm1, Foxn2, Foxn3, Foxo3, Foxo6, Foxp1,
Foxp2, Foxp4, Foxred1, Foxred2, Fra10ac1, Frem1, Frg1, Frg2f1, Frk, Frmd4a, Frmd5, Frmd6, Frmpd1, Frs3, Fryl, Fscn1, Fsd1l, Fst, Fstl3, Fth1, Ftl1, Ftl1-ps1, Fto, Fubp1, Fuom,
Fus, Fut10, Fut8, Fxr1, Fxr2, Fxyd5, Fyn, Fyttd1, Fzd3, Fzd4, Fzd5, Fzd6, Fzd7, Fzr1, G2e3, G3bp1, G430095P16Rik, Gab1, Gab2, Gabpb1, Gabpb2, Gabra4, Gabrb1, Gadd45a, Gadd45g,
Gak, Gale, Galnt1, Galnt10, Galnt11, Galnt14, Galnt17, Galnt18, Galnt2, Galnt4, Galr3, Gan, Ganab, Gapvd1, Gar1, Garnl3, Gars1, Gart, Gas2, Gata2, Gata4, Gata5, Gatad1, Gatad2a, Gatad2b,
Gatc, Gatd1, Gba2, Gcat, Gcc1, Gcdh, Gchfr, Gclm, Gcn1, Gdf5, Gdpgp1, Gemin4, Gemin6, Gemin8, Gen1, Get1, Get4, Gfer, Gfm1, Gfod1, Gfpt1, Gfra2, Gfra4, Gga3, Ggact,
Ggh, Ggnbp2, Ghr, Gid4, Gid8, Gigyf2, Gimap8, Gin1, Ginm1, Gins1, Gins2, Gins3, Gins4, Git1, Git2, Gjb2, Gjc1, Gk, Glb1l2, Glcci1, Glce, Glg1, Gli2, Gli3, Glis1,
Glis3, Glod4, Glp1r, Glra1, Glrb, Glrx3, Gls2, Gltp, Glud1, Glul, Glyr1, Gm10190, Gm10306, Gm10549, Gm10644, Gm10715, Gm10717, Gm10718, Gm10719, Gm10720, Gm10722, Gm10800, Gm10801, Gm10840, Gm11168,
Gm17535, Gm19426, Gm20390, Gm20422, Gm20431, Gm20695, Gm21411, Gm21738, Gm21974, Gm21985, Gm21992, Gm27021, Gm28036, Gm28043, Gm28047, Gm28051, Gm28778, Gm29394, Gm29427, Gm29609, Gm3543, Gm3604, Gm42669, Gm42878, Gm42957,
Gm43720, Gm43738, Gm49948, Gm527, Gm5447, Gm5464, Gm5468, Gm5475, Gm5617, Gm6525, Gm6760, Gm6899, Gm7008, Gm8369, Gm9776, Gm9925, Gm9936, Gm9958, Gmcl1, Gmds, Gmeb1, Gmeb2, Gmip, Gmnn, Gmps,
Gna11, Gna12, Gna13, Gnai1, Gnai2, Gnao1, Gnaq, Gnas, Gnaz, Gnb1, Gnb1l, Gnb2, Gnb4, Gne, Gng11, Gng12, Gng5, Gng8, Gngt2, Gnl1, Gnl2, Gnl3, Gnpat, Gnpda1, Gnpnat1,
Gnptab, Golga1, Golga3, Golga4, Golga5, Golim4, Golm2, Golt1b, Gon7, Gorab, Gorasp1, Gorasp2, Got1, Gpaa1, Gpalpp1, Gpam, Gpank1, Gpat4, Gpatch8, Gpbp1, Gpbp1l1, Gpc1, Gpc2, Gpc3, Gpc6,
Gpd1l, Gpd2, Gphn, Gpn3, Gpr137b, Gpr137c, Gpr142, Gpr146, Gpr153, Gpr155, Gpr176, Gpr180, Gpr19, Gpr3, Gpr37, Gprc5a, Gprc5b, Gps1, Gps2, Gpsm1, Gpsm2, Gpx1, Gpx4, Gramd1a, Gramd4,
Grb10, Grb7, Greb1l, Grik4, Grin1, Grin3a, Grk3, Grm8, Grsf1, Gsdme, Gsk3b, Gskip, Gsn, Gspt1, Gstm1, Gstz1, Gtf2a1, Gtf2a2, Gtf2b, Gtf2e2, Gtf2f1, Gtf2h1, Gtf2h3, Gtf2ird1, Gtf2ird2,
Gtf3a, Gtf3c2, Gtf3c5, Gtpbp1, Gtpbp10, Gtpbp2, Gtpbp4, Gtpbp6, Gtse1, Gucd1, Guf1, Guk1, Gxylt1, Gxylt2, Gyg1, Gys1, Gzf1, H13, H1f10, H2-Q6, H2-T3, H2ac10, H2ac11, H2ac12, H2ac13,
H2ac22, H2ac23, H2ac4, H2ac6, H2ac7, H2ac8, H2aj, H2ax, H2az1, H2az2, H2bc12, H2bc14, H2bc18, H2bc22, H2bc3, H2bc7, H3-3a, H3c1, H3c2, H4c1, H6pd, Habp4, Hacd1, Hace1, Hacl1,
Hadha, Haghl, Hapln2, Harbi1, Haspin, Hat1, Haus1, Haus2, Haus3, Haus4, Haus5, Haus6, Haus8, Hbegf, Hbp1, Hbs1l, Hccs, Hcfc2, Hcn1, Hdac6, Hdac7, Hddc3, Hdgf, Hdgfl2, Hdgfl3,
Hdhd2, Hdlbp, Heatr5a, Hectd4, Hecw2, Heg1, Hells, Helq, Helz, Hemgn, Herc1, Herc2, Herc3, Herc4, Herc6, Herpud1, Herpud2, Hes1, Hes2, Hexd, Hexim1, Hexim2, Hey2, Hgsnat, Hhex,
Hif1a, Hikeshi, Hinfp, Hint1, Hip1r, Hipk1, Hipk2, Hipk3, Hira, Hirip3, Hist1h2ap, Hivep1, Hivep2, Hivep3, Hjurp, Hk1, Hk2, Hlcs, Hmbox1, Hmbs, Hmces, Hmg20a, Hmg20b, Hmga1, Hmga2,
Hmgb1, Hmgb2, Hmgb3, Hmgcr, Hmgn1, Hmgn2, Hmgxb3, Hmgxb4, Hmmr, Hnrnpa0, Hnrnpa1, Hnrnpa2b1, Hnrnpa3, Hnrnpab, Hnrnpc, Hnrnpd, Hnrnpdl, Hnrnpf, Hnrnph1, Hnrnph3, Hnrnpk, Hnrnpl, Hnrnpll, Hnrnpr, Hnrnpu,
Hnrnpul1, Hnrnpul2, Homer1, Homer3, Hook1, Hook3, Hoxa4, Hoxb5, Hoxc6, Hp1bp3, Hpcal1, Hpdl, Hpf1, Hprt1, Hps4, Hps5, Hr, Hras, Hrh1, Hrob, Hs1bp3, Hs2st1, Hs3st3b1, Hs3st5, Hs6st1,
Hscb, Hsd17b8, Hsd3b7, Hsdl1, Hsf1, Hsf2, Hsp90aa1, Hsp90ab1, Hsp90b1, Hspa12a, Hspa13, Hspa14, Hspa2, Hspa4l, Hspa8, Hspa9, Hspb6, Hspbp1, Hspd1, Hspe1, Hsph1, Htatip2, Htatsf1, Htr7, Hunk,
Hus1, Hyal2, Hycc1, Hyls1, Iba57, Ica1, Ice2, Icmt, Icosl, Id1, Id3, Id4, Idh2, Idi1, Ier3, Ier3ip1, Ier5, Ier5l, Iffo2, Ifi30, Ifit2, Ifitm10, Ifngr2, Ifrd1, Ifrd2,
Ift122, Ift140, Ift25, Ift27, Ift38, Ift46, Ift54, Ift80, Ift81, Ift88, Iftap, Igf1r, Igf2, Igf2bp2, Igfbp7, Ighmbp2, Ighv1-63, Igkv4-86, Igsf11, Igsf3, Igsf5, Igsf8, Igsf9, Ikbip, Ikzf2,
Ikzf5, Il10rb, Il11ra1, Il17rc, Il1f10, Il1rap, Il1rl1, Il3ra, Il4i1, Ildr2, Ilf3, Ilk, Ilkap, Ilrun, Immp2l, Immt, Imp3, Impa1, Impa2, Impdh1, Incenp, Inf2, Ing1, Ing2, Ing3,
Ing4, Ing5, Inhca, Inip, Inka1, Ino80e, Inpp4b, Inpp5a, Inpp5e, Inpp5k, Insig1, Insig2, Ints1, Ints10, Ints11, Ints12, Ints3, Ints6, Ints7, Ints9, Intu, Invs, Ipmk, Ipo11, Ipo5,
Ipo7, Ipo9, Ipp, Ippk, Iqank1, Iqcb1, Iqcg, Iqch, Iqgap1, Iqgap3, Iqsec1, Irak1, Irak2, Ireb2, Irf1, Irf2, Irf2bp1, Irf2bp2, Irf2bpl, Irf3, Irf5, Irf8, Irs1, Irs2, Irx1,
Irx2, Irx5, Isca2, Iscu, Isg15, Ism2, Isoc1, Ist1, Isy1, Itga1, Itga10, Itga2b, Itga6, Itga9, Itgav, Itgb3, Itgb3bp, Itm2b, Itpk1, Itpka, Itpr1, Itpr3, Itprid2, Itprip, Itpripl1,
Itsn1, Ivns1abp, Iws1, Izumo1, Izumo4, Jade2, Jade3, Jak2, Jak3, Jcad, Jdp2, Jmjd1c, Jmjd8, Jmy, Josd1, Jph1, Jpt1, Jpt2, Jrk, Jup, Kalrn, Kank4, Kansl1, Kansl2, Kansl3,
Kars1, Kat14, Kat6a, Kat6b, Kat7, Katna1, Katnal1, Katnb1, Katnbl1, Kazald1, Kbtbd12, Kbtbd2, Kbtbd6, Kbtbd7, Kbtbd8, Kcna3, Kcnab2, Kcnc1, Kcnc3, Kcnd2, Kcnh1, Kcnk1, Kcnk5, Kcnn2, Kcnq5,
Kcns2, Kctd12, Kctd13, Kctd17, Kctd2, Kctd21, Kctd5, Kctd6, Kctd9, Kdelr1, Kdelr2, Kdelr3, Kdg4, Kdm1a, Kdm1b, Kdm2b, Kdm3a, Kdm4b, Kdm4c, Kdm7a, Kdsr, Keap1, Khdc4, Khdrbs1, Khdrbs3,
Khk, Khsrp, Kiaa0100, Kif11, Kif13a, Kif13b, Kif14, Kif15, Kif17, Kif18a, Kif19a, Kif1b, Kif20a, Kif20b, Kif21a, Kif21b, Kif22, Kif23, Kif24, Kif2a, Kif2c, Kif5b, Kif7, Kif9, Kifc1,
Kifc3, Kifc5b, Kin, Kirrel1, Kiss1r, Kiz, Klc1, Klf10, Klf11, Klf13, Klf15, Klf16, Klf2, Klf3, Klf4, Klf5, Klf7, Klf9, Klhdc1, Klhdc10, Klhdc2, Klhl10, Klhl18, Klhl22, Klhl25,
Klhl28, Klhl35, Klhl36, Kmt2a, Kmt2b, Kmt5a, Kmt5c, Knl1, Knop1, Kntc1, Kpna1, Kpna2, Kpna3, Kpna4, Kpna6, Kpnb1, Kras, Krcc1, Kremen1, Krt12, Krt28, Krt8, Krt86, Ksr1, Ktn1,
Kxd1, Kynu, L3mbtl2, L3mbtl3, Lacc1, Lama2, Lamp1, Lamtor2, Lancl2, Lap3, Large1, Larp1, Larp1b, Larp4b, Larp7, Lars1, Lasp1, Lats2, Lbh, Lbr, Lca5, Lce3b, Lck, Lcmt2, Lcorl,
Ldb1, Ldha, Ldlrad3, Ldlrap1, Lemd1, Lemd2, Lemd3, Leng8, Leo1, Leprot, Letm1, Letmd1, Lgals1, Lgalsl, Lgi2, Lgr6, Lhfpl2, Lhfpl6, Lhx2, Lhx6, Lif, Lifr, Lig1, Lig4, Lima1,
Limch1, Limd1, Limd2, Limk1, Limk2, Lims1, Lin28b, Lin52, Lin54, Lin9, Lingo2, Lipe, Lipt1, Lipt2, Litaf, Llgl1, Lman2, Lmbr1, Lmbr1l, Lmbrd2, Lmf2, Lmln, Lmna, Lmnb1, Lmnb2,
Lmo4, Lmo7, Lmtk2, Lmtk3, Lmx1a, Lnpk, Lonrf1, Lonrf3, Lpar1, Lpar3, Lpcat1, Lpgat1, Lpin2, Lrba, Lrch1, Lrch3, Lrch4, Lrfn4, Lrfn5, Lrig1, Lrig3, Lrmda, Lrp1, Lrp10, Lrp11,
Lrp12, Lrp3, Lrp5, Lrp6, Lrp8, Lrr1, Lrrc1, Lrrc14, Lrrc2, Lrrc20, Lrrc39, Lrrc41, Lrrc42, Lrrc45, Lrrc49, Lrrc51, Lrrc56, Lrrc57, Lrrc58, Lrrc75a, Lrrc75b, Lrrc8b, Lrrc8c, Lrrc8d, Lrrcc1,
Lrrfip1, Lrwd1, Lsg1, Lsm1, Lsm10, Lsm11, Lsm12, Lsm14a, Lsm14b, Lsm2, Lsm3, Lsm4, Lsm5, Lsm6, Lsm7, Lsm8, Lss, Ltbp4, Ltbr, Ltn1, Luc7l2, Luc7l3, Lum, Luzp1, Lxn,
Ly6d, Ly75, Lyar, Lypd6, Lypla2, Lyrm4, Lyrm7, Lyrm9, Lyset, Lysmd2, Lysmd3, Lyst, Lyzl4, Lztfl1, Lzts1, Lzts2, Lzts3, Macf1, Macir, Maco1, Macrod1, Macroh2a1, Mad1l1, Mad2l1, Mad2l2,
Maf1, Mafa, Maff, Mafg, Mageb3, Maged1, Magi2, Magi3, Magoh, Mak, Maml1, Maml3, Man1c1, Man2a2, Manba, Maneal, Manf, Map1a, Map1lc3b, Map2k3, Map2k4, Map2k7, Map3k1, Map3k11, Map3k14,
Map3k2, Map3k21, Map3k3, Map3k4, Map3k5, Map3k7, Map4, Map4k1, Map4k3, Map4k4, Map4k5, Map6, Mapda, Mapk14, Mapk1ip1, Mapk1ip1l, Mapk3, Mapk4, Mapk6, Mapk7, Mapk8ip3, Mapk9, Mapkap1, Mapkapk2, Mapkapk5,
Mapre1, Mapre2, Marchf2, Marchf5, Marchf6, Marchf7, Marcks, Marf1, Mars1, Mars2, Marveld2, Maskbp3, Mast1, Mast2, Mast3, Mast4, Mastl, Mat2b, Matcap1, Matn2, Matr3, Mavs, Mb21d2, Mbd2, Mbd3,
Mbd4, Mbd5, Mblac2, Mbnl1, Mbnl3, Mboat1, Mboat2, Mboat7, Mbp, Mccc2, Mcf2l, Mcfd2, Mcm10, Mcm2, Mcm3, Mcm3ap, Mcm4, Mcm6, Mcm7, Mcm8, Mcmbp, Mcph1, Mcrip1, Mcrs1, Mcur1,
Mdc1, Mdga1, Mdh1, Mdh1b, Mdk, Mdm2, Me2, Meaf6, Mecp2, Med12, Med12l, Med14, Med16, Med18, Med22, Med26, Med4, Med6, Med7, Med8, Med9, Mef2a, Mef2b, Mef2c, Mef2d,
Megf9, Meiob, Meioc, Meiosin, Meis2, Melk, Memo1, Men1, Mepce, Mesd, Met, Metap1, Metap1d, Metap2, Mettl1, Mettl14, Mettl15, Mettl17, Mettl18, Mettl25, Mettl25b, Mettl28, Mettl4, Mettl6, Mex3a,
Mex3b, Mex3d, Mfap1a, Mfap1b, Mfap3l, Mfhas1, Mfn1, Mfsd11, Mfsd12, Mga, Mgat1, Mgat2, Mgat3, Mgat4a, Mgat4b, Mgme1, Mgst2, Mgst3, Mia3, Mical2, Micall2, Micu1, Mid1ip1, Mideas, Midn,
Mier1, Mier2, Mier3, Miga1, Mims1, Mims2, Mindy2, Mindy4, Mink1, Mipol1, Mis12, Mis18a, Mis18bp1, Misp, Misp3, Mitd1, Mix23, Mki67, Mkks, Mkln1, Mknk2, Mkrn2, Mlec, Mlf1, Mlf2,
Mlh1, Mlkl, Mllt1, Mllt10, Mllt11, Mllt3, Mllt6, Mlxip, Mlycd, Mmaa, Mmab, Mmachc, Mmd, Mmgt1, Mmgt2, Mmp11, Mmp14, Mmp16, Mmp8, Mms19, Mms22l, Mmut, Mn1, Mns1, Mnt,
Mnx1, Moap1, Mob1a, Mob1b, Mob2, Mob3a, Mob3c, Mob4, Morc2a, Morc3, Morc4, Morf4l1, Morn1, Mosmo, Mospd2, Mov10, Mpc1, Mpdu1, Mphosph10, Mphosph8, Mphosph9, Mpnd, Mpp3, Mpped1, Mprip,
Mpv17l, Mpv17l2, Mpzl1, Mre11a, Mreg, Mrfap1, Mrgbp, Mrm1, Mrm2, Mrm3, Mrnip, Mroh1, Mroh7, Mrpl11, Mrpl12, Mrpl13, Mrpl14, Mrpl17, Mrpl18, Mrpl20, Mrpl21, Mrpl24, Mrpl27, Mrpl28, Mrpl3
